Organism: Homo sapiens
Source: DisGeNET, all sources
Class: Disease or Syndrome

Score 0.3 or more (1):
- AIRE (autoimmune regulator)

Score 0.1 to 0.3 (5):
- FOXP3 (forkhead box P3)
- APOH (apolipoprotein H)
- F2 (coagulation factor II, thrombin)
- F3 (coagulation factor III, tissue factor)
- GPI (glucose-6-phosphate isomerase)

Score below 0.1, mostly text-mined (160):
NUDT11, HLA-DRB1, LMNA, TLR4, MTOR, NUDT10, ANXA5, F5, SERPINE1, TNF, LRP8, RBM45, KLK3, CPB2, F2R, HLA-DQA1, SH2B2, TLR7, NOD2, ANXA2, BLK, CD36, MARK2, F2RL1, CXCL8,
IL17A, MPO, MTHFR, PLG, SELPLG, STAT4, TFPI, TLR2, VCAM1, VIM, NR1I2, BANK1, SLC52A1, SLC52A2, PWAR1, MIR19B1, MIR20A, ADH1A, AGER, AKT1, AMH, APP, APRT, AQP4, SERPINC1,
TSPO, C4A, C5, CAPS, ENTPD1, CD59, CDR1, CDR2, CHRM3, CYBB, DDIT3, EDN1, EGF, EMD, ENG, EPO, F9, GCY, GNAS, GP1BA, GYPB, CFH, HLA-A, HLA-B, HLA-DMA,
HLA-DPB1, HLA-DRB4, HMGB1, HSPA4, HSPA5, ICAM1, IGF1, IGHG3, IL2RA, IL6, IRF5, ISG20, ITGAM, ITGB2, LCT, MBL2, CD46, MFAP1, MLH1, MSN, MT-CO3, NOS3, NPHP1, NT5E, TNFRSF11B,
SERPINB2, PC, PF4, PF4V1, PGF, PIK3CA, PLA2G1B, PLA2G2A, PLSCR1, PON1, POU1F1, PPARG, PROC, PROS1, PTGS1, MOK, RELA, ROS1, S100A10, CCL2, SELE, SLC20A1, STAT1, SYT1, TERC,
TSHR, CLIP2, H3C1, H3C4, H3C3, H3C6, H3C11, H3C8, H3C12, H3C10, H3C2, PLA2G6, SKAP2, H3C7, GTPBP1, AKR1A1, C1D, CD226, TNFSF13B, IFI44L, SLC17A5, FLVCR1, NXPH1, TLR8, APOBEC3G,
GORASP1, WNK1, HT, MUC15, ASPRV1, BHLHA15, IFNL1, LINC01193, ANXA8, C20orf181

Disease: Polyendocrinopathies, Autoimmune
UMLS: C0085409
